ZNF423 (Homo sapiens): relations recorded in curated interaction databases

ZNF423 interacts with APP (IntAct) [PMID 31413325, 35914814]; BFSP2 (BioGRID) [PMID 33961781]; BRCA1 (BioGRID) [PMID 25184681]; CEP290 (IntAct/BioGRID) [PMID 22863007]; EBF1 (BioGRID/HPRD) [PMID 9151733]; EBF2 (BioGRID) [PMID 9151733]; EBF3 (BioGRID) [PMID 9151733]; ERCC4 (BioGRID) [PMID 33961781]; FRMD8 (BioGRID) [PMID 33961781]; FXR1 (IntAct/BioGRID) [PMID 21653829]; GATA4 (BioGRID) [PMID 35182466]; GFPT1 (BioGRID) [PMID 33961781]; HDAC1 (BioGRID) [PMID 35271311]; HDAC2 (BioGRID) [PMID 35271311]; KLHL2 (BioGRID) [PMID 33961781]; LYN (BioGRID) [PMID 23503679]; MAP4K3 (IntAct/BioGRID) [PMID 32707033]; MBD3L1 (IntAct/BioGRID) [PMID 26186194, 28514442, 33961781]; MBD3L2 (BioGRID) [PMID 33961781]; MTA1 (IntAct/BioGRID) [PMID 26186194, 28514442, 33961781]; NMD3 (BioGRID) [PMID 33961781]; PARP1 (IntAct/BioGRID/HPRD) [PMID 14623329, 22863007]; RARA (IntAct) [PMID 19345331]; RARB (IntAct) [PMID 19345331]; RARG (IntAct) [PMID 19345331].
ZNF423 interacts with RBBP4 (BioGRID) [PMID 33961781]; RBBP7 (IntAct/BioGRID) [PMID 26186194, 28514442, 33961781]; RXRA (IntAct) [PMID 19345331]; SDCCAG8 (IntAct) [PMID 22863007]; SMAD1 (BioGRID/HPRD) [PMID 10660046, 14630787]; SMAD4 (BioGRID/HPRD) [PMID 10660046, 14630787]; SPOP (BioGRID) [PMID 33961781]; SRSF2 (IntAct) [PMID 22863007]; TRIM27 (BioGRID) [PMID 33961781]; TSC1 (IntAct/BioGRID) [PMID 21653829]; USP7 (IntAct/BioGRID/HPRD) [PMID 16713569]; ZG16B (IntAct/BioGRID) [PMID 28514442, 33961781]; ZNF17 (BioGRID) [PMID 33961781]; ZNF219 (IntAct/BioGRID) [PMID 26186194, 28514442, 33961781]; ZNF521 (BioGRID) [PMID 33961781].